Transcription factor: CBX2 (chromobox 2)
Species: Homo sapiens
Database: ChEA3, ARCHS4 co-expression library
Content: the 300 genes whose expression follows the factor's most closely across public RNA-seq samples

Co-expressed genes (300):
RCC2, IGF2BP1, ILF3, RCOR2, TRIM28, HNRNPA1, TUBB, LMNB2, TEAD2, SEPHS1, HNRNPAB, SSRP1, LMNB1, CDC25A, CHAF1A, PARP1, TCF3, NONO, NT5DC2, KIF26A, PAICS, SMARCC1, SALL2, LIN28A, CAD,
KIFC1, RECQL4, PRMT1, SMARCA4, JPT2, MAZ, KPNB1, INCENP, MCM3, TRIM71, KDM1A, MYBL2, DHFR, AHCY, SERBP1, NCAPD2, CDCA5, TIMELESS, FBXL19, EEF2, CHD4, HNRNPL, VRTN, E2F1, TICRR,
NACC1, HDGF, IPO5, FOXM1, CBX1, MCM4, CDT1, FUS, PHC1, FKBP4, MTA1, PHGDH, POLE, MCM7, IGF2BP3, SAE1, SRSF1, POLD1, PYCR1, ZSCAN10, RPL4, PKMYT1, PFAS, SOX12, HNRNPA0,
DNMT3B, HCFC1, DAZAP1, DDX11, CCT3, UNG, SMO, HNRNPU, ALYREF, NUP205, RCC1, CECR2, KHDRBS1, NSD2, MSH6, TTLL12, GTF3C1, U2AF2, UBE2S, PODXL, PLCG1, LOC102724560, MCM5, RPL7A, BUB1B,
NASP, FANCI, PRRC2A, TMPO, SNRNP200, GOLGA2P7, TCOF1, CARM1, MARCKSL1, CHTF18, NCAPG2, EIF3C, WDR5, SMARCD1, SPAG5, DBN1, PELP1, GCN1, XPO1, HNRNPD, RPSA, SNRPA, EEF1G, ESPL1, YBX1,
LARP1, SUPT16H, VARS1, ACLY, ANP32A, GPC4, EHMT2, SAPCD2, ZNF512B, RRP1B, HNRNPK, SF3B3, EPHB4, ZIC5, HMGA1, RPLP0, LLGL1, IPO4, HNRNPM, H2AX, TONSL, CKAP5, RBM15B, PRKDC, NIPSNAP1,
EIF3B, HNRNPC, SLC16A1, TRAF4, CDH24, DHX9, XRCC5, PKN3, CLDN6, CCNA2, LSM14B, LAPTM4B, TPX2, SFPQ, KIF2C, FZD7, TRAP1, MCM6, GINS1, HNRNPA3, MYH10, CSE1L, RPL8, CCNF, PRRC2B,
HMGB3, PRPF19, SCRIB, NCAPH, TRAF7, MSH2, PPM1G, HSPD1, CCT7, NUCKS1, CCT4, HNRNPUL1, PABPN1, FSCN1, SINHCAF, POU5F1, EIF4G1, CDC6, LRRN1, ISYNA1, TLX2, SMG5, MDC1, N4BP3, SLC7A3,
DDB1, FBN3, RPS2, MYBBP1A, TUBA1B, UBTF, NME4, UBA1, RAC3, LIG1, RAD54L, RPS17, EEF1A1, ACVR2B, THOP1, GTF2I, PLK1, IMPDH2, CPSF1, CENPO, CARHSP1, UBFD1, PDCD11, HASPIN, XPO5,
RBPMS2, STIP1, CHERP, BUB1, DSCC1, DTL, KIF20A, NPM3, RPS10, PA2G4, CCAR2, ZNF768, ZNF219, PES1, USP5, IPO7, PRPF8, TACC3, HNRNPA2B1, ARHGAP11A, RACGAP1, ZMYM3, FEN1, UBQLN4, SRRT,
WDHD1, FGFR1, PSMD3, RPL10A, RAN, JARID2, PSIP1, DDX54, LRPPRC, CBX3, SLC25A10, TMEM97, ATAD3A, KHSRP, TENT5B, LRRK1, LIN28B, CYP2S1, IQGAP3, EXO1, ZBTB12, TKT, PATZ1, MTHFD1, NOC2L,
SMC1A, KIF4A, ZNF598, NPM1, STRN4, PCNA, KCTD15, MDK, ENTR1, KIF11, SEMA6A, UHRF1, MEX3D, RBM12, SREBF2, CBS, QSER1, CAPRIN1, LRFN4, GTF3C4, HES3, TBCD, TOMM20, ZBTB39, ZNF629
